# cargo adaptor activity

Organism: Sus scrofa
Source: Gene Ontology annotations
Aspect: molecular function
Evidence codes: IBA biological aspect of ancestor; IEA electronic annotation

Binding directly to the structural scaffolding elements of a vesicle coat (such as clathrin or COPII), and bridging the membrane, cargo receptor, and membrane deformation machinery.

Genes annotated directly (5):
- COG3 (component of oligomeric golgi complex 3): enables, IBA
- GGA3 (golgi associated, gamma adaptin ear containing, ARF binding protein 3): enables, IEA
- GOLPH3L (golgi phosphoprotein 3 like): enables, IBA; IEA
- PPP1R21 (protein phosphatase 1 regulatory subunit 21): enables, IEA
- VPS35 (VPS35 retromer complex component): contributes to, IBA

Further genes annotated to more specific terms (18):
DAB2, HIP1R, AP1G2, AP1S3, AP1S2, AP4M1, AP1M2, AP1S1, LDLRAP1, AP2A1, AP2A2, AP1M1, AP1G1, STON2, AP2S1, AP3M1, AP2B1, AP2M1

Identifier: GO:0140312
Parent terms: is a protein-macromolecule adaptor activity
Child terms with annotated genes: clathrin-cargo adaptor activity (19)
